GO term: transcription coactivator binding
Species: Caenorhabditis elegans
Database: Gene Ontology annotations
Description: Binding to a transcription coactivator, a protein involved in positive regulation of transcription via protein-protein interactions with transcription factors and other proteins that positively regulate transcription. Transcription coactivators do not bind DNA directly, but rather mediate protein-protein interactions between activating transcription factors and the basal transcription machinery.
Identifier: GO:0001223
Parent terms: is a transcription coregulator binding
Aspect: molecular function
Evidence codes: IPI physical interaction

Genes annotated directly (6):
- ceh-20 (Homeobox protein ceh-20): enables, IPI with psa-3 PMID:16824957
- crh-1 (CREB homolog crh-1): enables, IPI with crtc-1 PMID:21331044
- egl-44 (TEA domain-containing protein;Transcription enhancer factor-like protein egl-44): enables, IPI with yap-1 PMID:23396260
- lag-1 (Suppressor of hairless protein homolog): enables, IPI with sel-8 PMID:16530045; IPI with sel-8 PMID:18381292
- psa-3 (Transcriptional coregulator psa-3): enables, IPI with ceh-20 PMID:16824957
- wts-1 (Serine/threonine-protein kinase WARTS homolog): enables, IPI with yap-1 PMID:23396260
